Organism: Mus musculus (genes given as human orthologs)
Source: Harmonizome dataset ENCODE Histone Modification Site Profiles (part 3 of 3)
Set type: histone modification site profile
Association: gene-histone modification site profile associations by modification of histone near gene in cell line
Measurement: histone DNA-binding by ChIP-seq

Genes, continued:
ZNF436 GPR107 NME1 SHANK1 RASD1 CUL3 MREG HECA ZCCHC9 DPH2 MBLAC1 RTN4R MCUR1 USP24 LRIT3 RNF215 FUS LSM4 UBL4A HNRNPUL1 FXYD5 EFNA1 PILRA RRP1B TMED5
TIMCC PRRG4 SELENOT PDZD9 HSD17B11 KLF11 MRPL36 SNRNP27 WDR48 NT5M ZNF726 MOGS SLC22A16 SMURF1 SPART RGS10 METTL14 HOMER1 SDE2 SMARCC1 MIR219A2 CD247 ACP2 CCDC120 HMGXB4
IK CTSE GNG5 MYLK3 H3-3B RPS13 C19orf53 EIF4H TMEM268 DNAJC18 PKD1L3 NUPR2 CALU FBXO36 TMEM64 TERB2 DHX40 ATP5PD DPPA4 TCEAL9 MORC3 RAMP1 TADA2B ANO3 DUS4L
RBPMS2 SYNJ1 DRC9 ZNF511 KREMEN1 SPAG1 GARIN3 COL5A3 PLP2 RNF144B HMCES METTL18 CLRN3 LGMN MIR339 WDR70 DNAAF19 STK4 GNG13 ATP7A MTHFSD GEMIN2 PTH GPR171 RAB10
CLCN7 PRMT6 TRIM40 TMC2 COX6A1 ZNHIT1 PNN ZNF12 DENR ORAI1 TOR3A RPGRIP1L TOMM6 SOS1 CALM3 RFXANK CFAP276 PBK TTC13 E2F5 ARL6 FRMD7 NDUFAF8 DLD JAK2
RPP25L MIGA1 PEX11B SCAF8 MIR542 STX16 TMEM243 PRPF19 ODAD3 ATRN WHR1 TUBB CACNG7 PDE6D PPP1R18 NEIL1 SCUBE3 PROCR WDR1 MORN1 ST14 JMJD8 AP3M2 RPS17 FCGBP
TMEM154 PBXIP1 PPP2CA FAM168A UBE2D2 NMB SOWAHC SNORD49A XAB2 HSPB2 LCN2 LIAS AGO3 IFT46 RGS16 C9orf50 IL5 FLT3LG POLR3A LDLRAD3 NCR1 GRAMD1A POLR3K TAF4B ZNF839
PYCR1 OSCP1 SLC39A4 PLEKHA6 SNHG5 MAS1 LEFTY1 SLC4A8 SEPTIN4 PEF1 COG2 SFPQ CNIH2 QDPR OAT MIR761 IDI2 SIDT2 MRPL39 MRPL40 MMP19 CDK13 MMP21 PRTN3 MAMDC4
BMAL2 MFSD1 KIAA0319L RASGRP4 TRIM72 NOB1 CYP1A1 TRDMT1 GPRASP2 RARG GPBAR1 KCNAB3 TRIT1 TREM2 SLMAP ZNF280D WDR7 TBXA2R PRKX SPR UGP2 TCF15 ENO4 CTR9 MPZ
ADAD2 MCM6 SCTR ZNF575 H4C4 GLRX3 PACSIN1 GALT XPA ARMC6 NPDC1 PYGL CXCL16 TAOK2 TTC1 COMMD5 MYH7 MCM3 ZC3H14 HAX1 GLTP BRMS1 GPAT2 B4GALT2 GNL3L
COMMD6 FOSL1 H2AC11 SBSN BDH2 TRIM13 CIZ1 SENP1 TSPAN32 RNF24 HDGFL2 MAPT MYD88 SV2C LCA5L MOB1A LEFTY2 HSPBP1 ITFG1 PURA CUL4A TMCC1 CTNNAL1 C8orf76 DTNBP1
LBP KLC3 C5orf15 MYADML2 HDDC2 IL10 OMP PRSS45P ASPM EIF2AK2 RNF7 DRC5 LZIC ACOT1 ACOT13 KIAA0319 VASN TRPV1 LIMK2 SLC23A2 ADI1 PPIL2 CCDC24 NDUFA9 CFAP36
ELMOD3 RHOT1 B3GAT2 TBC1D5 SPCS3 NLRP6 MRPL46 M6PR MRPS12 PIAS4 PRDM9 C18ORF21 LBX2 NARS1 HYAL3 CEMIP2 COLGALT2 SOCS3 HOTAIR AP1G2 KCTD7 FBXL2 PIP4P1 SNORD23 BEND3
DNAJB7 CCT7 CHST14 ZDHHC14 PARG PRMT7 RIT1 MTHFS CRX ATP2A3 GUCY2EP GALR2 SDC4 DEPTOR LAMTOR5 SOD2 JMJD4 CACNA1S GPAT4 HLA-DMB DNAH11 NDRG2 VEZT AP4E1 TENT5C
UBXN2A ANKRD13C LTN1 LCLAT1 DPH5 KLHL42 FAM220A MUTYH LRRC10 RBM7 SH2D4B FRG1 ANKRD13B HELLS THAP7 TRAP1 NEK2 CLEC11A CIAO2B RPE GCC1 USP27X MRPS5 ECSIT LACTB2
FIRRM XXYLT1 TAF3 POP7 WLS APOO GULOP SLC7A9 PI4K2A SLC25A23 RTP3 KIAA0586 IL1B LSM3 SHISA5 SNN GDPD5 PPIL6 GNE SAA4 CHMP4C SPTBN2 TSSK2 SLC39A11 TBC1D14
RUSC1 ARHGAP9 MED9 DIS3L SNORD93 WARS2 ZWINT IRGQ INPP4A ZBTB38 RFC1 TANK SNAP23 KIF20B CEP19 RPS20 NEU4 ASPG PHLPP2 RALGPS2 PCP2 CFAP410 STMN1 OTUD7B YAP1
ACTA1 ERP27 TGFBR3L NLRP10 NQO2 TMED1 LYPD1 ATRAID HLA-E U2SURP WNT8A CIMIP5 HK1 RFPL4A SLK PIAS2 DCAF4 UCK1 NRBP1 MAGIX ANO7 PANX3 RBM39 SAMTOR MAP4
UAP1 OR10H5 LRRC75A PIR NOA1 PFDN1 GLOD4 CDC40 DPM3 PDP1 RHBDL2 POLQ FCHO2 MCU SNRPD1 FNBP4 PLA2G4C CLDN9 MYO1G OAS1 AVEN TRIM46 CR1L PROSER2 MIR27B
TANGO6 CPSF3 MAFA SLC22A6 CHRAC1 ATG5 RRAGD SPNS3 ZC2HC1A INSIG2 ARID5A BTC PTER LRIG2 SPTBN4 HKDC1 MIR9-2 MEGF10 UHRF2 ACBD6 ANLN SAMSN1 LRRC23 PPP1R21 MLST8
BMF PNLDC1 SPSB1 GTF3C6 SUMO1 RAB13 GPR179 F8A1 ASRGL1 TESK1 AGK TM2D3 H2AC8 NDUFS6 ING2 NDUFA5 RSRC1 CYP2B6 PAIP2 KLHL24 EBP NELFE BTRC NSD2 PCSK1N
DRAP1 ITPA FAM76B PABPC1L TPSAB1 HSPA14 SMCO1 NAIP PDF TTLL12 LARS2 AMER1 WNT6 BANF2 CCDC117 GTF2B PCYOX1L TRPC4AP PHLDB1 TFCP2 RNASET2 S100A14 EVPL METTL9 PLAU
HSD17B14 TMEM184A PHC3 ARHGAP19 MEF2B VTI1B SRP9 CYP4F12 CISD1 TMEM39A DOCK6 SNRPA TMEM185B CCNB2 RDH5 ARMH3 DNAAF9 TREML2 OXSR1 SFXN5 MIR5100 SYNRG SELENOF ZMYM3 TLE2
GHRH NUSAP1 EFHD1 NCOA1 ANAPC2 GNG2 SNORD73A MIR195 SNF8 TMEM260 TOGARAM2 SLC9A1 BBS7 AP3B2 TSPAN10 MAP1LC3A PAPLN RAB2A A4GNT C17orf67 CCNE2 G3BP2 PPP4R1 ZFHX4 MS4A3
PTK6 CCL5 FADS6 USP45 C8orf82 H2AC7 KMT2E RAD54B FPGT MATN1 SNORD104 HDHD5 MIMS1 TLCD3A CD226 TSPAN12 KAT6A EFEMP1 EXOC4 KLK13 GNB1L TSPYL2 DACT3 ELOC KRTAP10-7
MIR200C ANGPTL2 SLC60A1 PLXNA3 C20orf173 DNAJC13 ERI2 PIGT ANAPC7 NLRP3 GOLGA5 PELO VPS28 PPP1R12B RFNG CNOT2 SPACA4 SDCBP DHRS4 MYSM1 LRRN2 IFT70B PEX11G ACAD10 TMA16
ASH1L VAMP4 DNA2 SUMF1 PCGF5 CCDC66 CCAR1 TMEM223 FOXK2 MYO7A CDCA7L INPP1 USP42 DIPK1B CNTFR CALCA GCAT BRD1 STUM SEC23A BTBD19 H2BC3 FRRS1 SRSF11 ZNF676
CGNL1 ZNF169 CST6 ELAC2 PEX3 EIF3B STK33 ESCO1 MNAT1 PDS5A NT5E CBX1 TAFAZZIN ITGB3BP SCN11A NRBP2 SCAND1 GNMT KDSR TRIP10 POLR1H N4BP1 COX11 H2BC7 AAAS
GORASP1 PLPP1 RXFP4 DOK4 TNFAIP2 MAP3K7 FAM221A SEPTIN10 PCSK9 STIMATE PIPOX MIR22 ANKRD33B SLC4A1AP KLHL27 SLC12A7 DTX3L EOGT HLX BMI1 TMEM209 ARPC4 FADS1 HES5 PRKACA
NT5C CA8 LAG3 DENND1B MDP1 FARSB G2E3 CSTF1 GUCA2B CTTN LRRC46 DDN SERHL CENPS SECISBP2 MOB3A PTCH2 TMEM63A SELENOK EXT1 ATIC DDX3X SLC25A12 MBNL3 CYS1
AGA PNP BNIP1 GBP7 CYRIB GATAD1 BCL2A1 FAM149B1 FDX1 YWHAE MIR32 YIPF6 MTMR1 PSMC5 LIMD1 TXNDC12 GRN ZNF385A SCG5 DMAC2L TXNRD3 LLGL1 PGK1 ACVR2A PTPN1
ZFAND1 CTXN1 LYRM9 TNNT3 DCK SPATA24 PLRG1 SNX31 YARS1 PNPLA7 TSPAN17 GINM1 TMEM74 SLC15A4 SSR2 TMEM54 ELN SANBR TMEM203 MRPS6 WDR11 BRCA2 C16orf90 CACNA1F ZNF433
TCTA POLR2D SPECC1L GPR150 GMFG PEX19 SUPV3L1 PJA1 KBTBD2 RPS7 LSP1 SPMIP6 KRTAP16-1 CYB5R4 SPTAN1 SMOC1 RNPC3 CAMK1 VPS54 PATL1 RPS27A GHDC SLC6A3 NDUFV2 MYOM1
C9orf72 DNAJC15 CCT8L1P XRN1 CISD3 TARBP1 TCAM1P GPALPP1 ANKLE2 SYF2 CCSAP MKLN1 ZNF800 POFUT3 KLHL8 CDK5RAP1 KLHDC4 TEX12 FITM2 SFT2D1 TEKT2 CNGA4 IFT57 ATP5MC1 DYRK3
MTARC2 SPACA6 RBMXL1 CH25H SLC10A3 HMBS CDK15 EPPK1 LRBA ERCC3 MIR138-2 ISOC1 CDC37L1 ABCE1 PRDM10 QRICH2 SMARCAD1 SSBP1 NME3 DLG1 ARHGEF11 FUNDC2 SLC2A4 CERS6 AVL9
CDC16 CCR5 CTNNB1 TRAPPC3 SRPRB MSL2 CHAC2 ANGEL2 DTWD1 PET117 AQP1 LEMD2 YBX1 OOSP2 RAB2B KDM5A SUB1 PUS1 COX7A2 ZNF446 CD46 ENTPD1 HRG ZFAND2A MIA2
APOC1 RGS14 BCAP29 QTMAN MTFR1 USP33 KDM4A ZDHHC18 KIAA0753 B3GNT4 NXPE3 SPATA18 ENTPD6 OR10K2 TXLNG PDRG1 USP36 FOXS1 DNMT3L PRDM11 SARS2 PSIP1 TMEM242 SLC67A2 MED30
PIK3AP1 CNPY4 CX3CL1 MAP2K4 TNK2 SLC9D1 RNF126 DNAJA1 LTV1 STMN3 TMEM44 PPP1R13L CD164L2 ATP6AP1 SFN PSMA5 ST7L KIAA1328 NHLH1 INO80 GNA14 SDF2L1 TMEM106B AXIN1 RPRD1A
NXF1 RSBN1 PTRH1 ENO3 VDR PRPF40B MIR129-1 SLC4A2 STRADA H1-1 PPM1J ECHDC1 H2BC12 OPA1 MARVELD3 NELFCD LCMT1 MROH8 H3-5 PLA2G5 TESMIN MIR152 POLR3F ENDOD1 TPBGL
CA13 PHB1 PSMC1 SYNE1 SLC27A6 GLS2 GLUL ZNF483 DUSP7 CPT1A CFAP20 FHDC1 ATP10D CCDC81 YTHDF1 KYAT1 SYDE1 ANKS1B RFXAP AP3B1 PRLHR KRTAP12-1 LIN28B PHF20L1 ESR2
LDLR RBSN CDC5L SEPTIN14 RNF216 MAPRE3 SEC13 HACL1 CHRM5 NWD1 CAB39L DMRTC2 PRPF8 GUF1 ANGPTL8 FAM178B STEAP1 POMT2 ETFA CYP27A1 MERTK GOLT1A ADA NODAL KIF22
ARHGEF1 ZNF780A PDSS1 CD7 EDEM2 CSTF3 SLC25A41 CD63 FAM91A1 CAMKV NT5DC1 INTS14 TSPAN33 MIR345 RCN2 SNCG VGF ITPR1 ANAPC1 MFN2 B3GNT1 MYO1F CGN LYPLA1 UBR3
CBL PAQR8 RHBDD1 TPGS1 NHERF2 NUFIP1 ACOT7 VPS11 TMEM107 SLC13A2 SGTB MIB1 CEP192 PADI2 BMERB1 DYNLT5 PRAF2 MYBPC2 RPL39 CNOT1 PEAR1 ALG1 RNF135 IL20RB TMEM8B
ATP6V1B1 NPEPL1 GAD2 GGCT STRADB PIK3C2A ANKRD39 NLN SOCS6 PRRC2C ACER1 ORAI3 NRL DNM3 HEMK2 ANKRD45 XRCC4 VPS53 ZNF605 AQP6 ANKRD6 CSF2 REEP1 RPL10A ENTPD2
CCN2 RLN3 OSMR KIF7 POLI PLEC SNRNP200 ME3 PGM1 IL17RE TNFSF12 AP5Z1 CEP290 DGKA CEP295 DIAPH3 FOXP3 C4orf33 JAML MRPS9 AMT CCDC87 NUP88 GADD45A ZNF318
GPR37L1 UEVLD PTS TRIM6-TRIM34 PASK DNAH17 CHCHD4 A3GALT2 CFAP161 NKPD1 IMMP2L PRPH MRPL33 TRUB2 ESF1 TIMM22 GARIN5B LAGE3 NCKAP1 HEXB ATP8B2 COA6 SCARB2 INPP5B UBQLN4
EPS15 FAM43A SAP30BP TRAK2 STAC3 DZANK1 PPCS FAM199X LRRC39 GPR137 MIR146B ISCA2 STX4 NPPC SARS1 QTRT2 BUB1B ZHX3 EXOC6B ATP5PB RPF2 SLC7A6 VPS37D NLE1 EXOSC8
KCTD5 TMEM106A BCL2L15 ATP13A1 ZNF329 PSMD2 DTWD2 EXOSC1 C11orf65 GLE1 SETDB1 ATXN2 ATG16L1 RARS2 LPXN ZNF627 RGS20 CTSK SPIC SNX22 EHMT1 SPRYD4 CYP2W1 NUP155 LANCL3
ZBTB3 SLFN14 PHF19 KLHL28 CLASP2 ARMC8 CHMP6 MCAM PITPNB SOD1 TADA1 TSACC QNG1 LRRC40 MRM1 CLBA1 HPS6 GPATCH3 TPM4 FANK1 KLF10 OR5B12 MYL12B DNTTIP1 ZNF202
TMEM127 MRC2 C1orf174 SSRP1 SMG8 CNIH1 EHF PSEN2 LCK CIAO1 CDK18 PQBP1 HMGB1 ERP44 C15orf61 KCNG4 SULT6B1 HES2 INTS2 NDUFA12 CNPY2 PRPF6 ATP11B SMIM7 TAF11
ST6GALNAC5 DUOXA2 LDB3 MCEMP1 GRPEL2 MLXIP HSPH1 MRPL9 PARM1 SLC39A3 TCP11L2 TECTA ZNF559-ZNF177 LYSMD4 APTX DEDD2 ASB12 PRM3 EVA1B ARPC1A GSTZ1 EXOSC7 C19orf44 ZMIZ2 CFAP70
AQP2 NSFL1C FER1L4 SBK1 SPATA17 SLC9A8 FBXW2 TTC16 PPY CENPT PSMD5 CRYGN DNAJC12 CST7 RAB11FIP2 SFXN3 SPATA21 FAM167A TIMM17A ARMCX3 MTSS2 ACAP2 SETMAR TEKT4 APBA1
AP2M1 FBH1 RNPEP STARD3NL SMU1 HSP90AB1 BLTP1 TBP ZXDC UBE2A GGT6 RAVER1 SNX11 TBL1X CNOT7 KCNQ1OT1 KIF2C ALG11 AMDHD1 HSD17B6 FAM193B RPAIN RP9 POC1B LALBA
EEPD1 HOMER2 C11orf97 LRRC47 OR9K2 DFFA FBXL20 SOST PKLR SACK1H AFG2B COL11A2 PURB CHRDL2 BICDL2 KLF6 UBL5 MLH3 HOXC8 SLC25A13 DCUN1D4 DNAJA3 MGARP TRAFD1 PIP5K1A
STXBP1 R3HCC1 SUSD6 ESYT1 VCPIP1 ATP6V0A1 ZNF689 CPLANE2 TNFSF14 STAG1 DUSP19 TIRAP RRBP1 ARCN1 MIR215 CCPG1 EIF2D SLC35A3 NKX2-6 TEX22 SLC12A3 EIF4G1 ANGEL1 TIMP4 RAB42
TOMM70 HDHD2 BBX FKBP14 MAGEE1 NYAP1 SUSD1 NCBP1 PELI3 PLXNB3 HCST CD177 ZFP3 ARL14EPL MAP2K1 MBD1 LILRA5 CAMKMT ARFGEF2 ZSWIM3 H6PD LRRC59 RNFT1 CD3E UPK1B
PTCD1 ATXN7L1 GDPGP1 PTGS1 EPS8L2 ARHGAP25 FAM180A LCTL SH3RF1 NFKBIZ DHX9 UPK2 IL2RG GADD45GIP1 CSF3 CPLX3 PSMA3 AMH IL17B ITGA2B KARS1 KTN1 RBCK1 TMEM216 COX10
H2BC9 DNAI1 OCEL1 PIWIL2 C14orf93 TMEM170B UPRT FYCO1 EFNA4 RNGTT SCRIB ABCD1 CYP4F22 FAM3A MAOA HEG1 KCNE2 LRRC56 ERLIN2 ADCY4 SCARB1 ASCL4 STING1 USP49 PPP1R12A
EFCAB11 TMEM179B TTC7B BRMS1L SLC25A29 CHD4 XTBD1 ATP2C1 TCEA1 KLHL17 SCFD2 IL15RA SLC4A5 IFITM5 SCARNA10 YTHDC2 ZNF664 KCNMB3 NPC1 CIPC RPL23A TREM1 FEM1B BACE1 BSND
LETM1 LRP1 USP44 SPON2 ZNF608 CCDC171 CCDC70 TSNAX MDH1B TEX30 ZNF420 PDCD4 CYTH1 TAF5L LPIN2 FBXO48 CLCN1 SNX8 CHCHD2 TAPBPL MZF1 CENPL TEPSIN NECAP2 NLRC5
EXOC2 TUBG2 S100A6 MIPEP CTNNBIP1 ZMAT3 ATP6AP2 LSR ATP5IF1 AKNAD1 SHQ1 THAP3 TRIM69 SMYD3 E2F6 TTC33 HOXC12 MAP3K2 NEFH GDAP2 GDI1 ZBTB41 COMMD8 YAE1 ECHDC3
PCDHGC4 KRTAP3-2 SASS6 ALPK3 MSANTD4 RC3H1 BATF2 MRPS14 XPO1 ENKUR SPIRE2 CCHCR1 TCN2 SYNGR3 TAP1 MAGED1 ZBTB12 SNORD11 EEF1AKMT3 TDRD3 ABHD18 ASCL5 HBG2 TIGAR SIVA1
MIR425 EPOR SFMBT1 GTPBP6 DDX1 SUN3 FAM124B BPNT1 ETV6 RIPPLY3 DAGLB VMA21 ABCF1 ACTR3 PSMD13 TSN LIMK1 SEC16B TOMM5 AIFM3 TM4SF5 SERAC1 MIR23B KPNA4 DDA1
SLC7A6OS UIMC1 SEC11A SCRG1 RDM1 NAA35 PRKCSH RAB7B NCF2 TMIE RB1 THEMIS PKMYT1 RBM8A ACAA1 CSTB NUP37 MIR185 NDUFB5 SIT1 ASAP1 LAPTM4A TMUB2 RPS3 AGRN
LIN7C RAB27A TMEM59L ZBTB16 MRPL48 AKT2 POMGNT1 TASOR CPA2 H2BC6 TMEM87B CUTC LRRIQ3 APEX1 EXOC8 SPINK8 PHOSPHO2 SUGT1 ADAT1 KCNMB1 ODF2L CHRM1 METTL17 VIM MIR25
TMEM18 TSSK6 TRIM35 BCL7A MCM4 TMEM135 ZGRF1 CRYGS DDT FCGR2B SLC35D4 INVS GPR21 GMEB1 IRF1 MIR33A P2RY1 KPNA3 PSAT1 DCPS TSC22D4 KLHL30 DNAJC1 TAL2 PRDX4
COQ10A RAB3GAP1 ZFYVE26 RPS6KA1 FABP4 NXN PEX7 MEDAG KIF3A MTMR11 MIR188 ALS2 ADGRG5 ATXN7 OIT3 ARHGEF18 SNORA26 ARPC5L TUBA1A LAMTOR1 PIGF TDP2 TUBA8 MIR491 GAREM1
IFITM1 CRY2 MPHOSPH9 PKD2L1 KIAA1143 RYR1 LIN9 GALNT15 MIR149 OASL KLK10 VIPAS39 PTGES3L OXA1L CDH10 TRIM66 SPTA1 THYN1 PRSS50 OSTC RASSF5 GZF1 SS18 IFTAP SCARNA8
CHRNB1 AEBP1 MTNAP1 GCNT7 PPT2 SLC25A46 ALG3 PSMC3IP RFC3 GPN3 SYNC DNLZ CSNK1G3 NDC80 NPTN TERF1 RNF113A RPL9 MIR190B MYRF C10orf88 TOMM40L TMED3 DAPK3 SLC35B3
ITPRIP IL20RA OR10H3 NUMA1 TYMS ZNF519 RND2 C1R PPM1D THSD1 PLEKHB1 MAP3K8 FMC1 USP25 RNF183 ANKRD24 PGBD1 STRN PPM1B SIPA1 HIF1AN HACD4 TXNDC17 FOXA1 RTRAF
APOA5 KIF1A PHKG2 FAAH XK DNAJC5G GANC UBE4A CFAP97 FRZB TXLNA PGLYRP1 HCRTR1 SHOX2 TAF1C BCS1L METTL5 ABCG5 DRC4 C1orf198 TCEAL5 ARID4B GOT1 MSH3 TENT5A
ZNF174 GSTM3 MAST1 RHEB CA5B RPN1 ELK1 DZIP3 AHNAK ARPC5 RAD18 TEX264 THEM4 MAP3K3 PIRT GDF5 ARHGEF33 HDAC4 PCGF2 POLN MCM5 HNRNPH3 CDC37 PIP4P2 OTUD6B
ASB3 THRB ZNF761 TMEM266 KDM1B PPFIA4 CPSF1 ZDHHC23 BAD PLTP PTH2R DCLRE1C PPP2R5A CAMKK2 ORAI2 TEKTIP1 ZBTB37 RNF34 ZNF280B NEK5 SNORA62 MMRN1 MTERF2 CDADC1 ORMDL2
PON3 CLEC10A FER FGD4 LNPEP KIFAP3 ARHGAP11A BTD PDK3 RUSC2 USP46 JCAD GLMN PTDSS1 FOXM1 KCTD14 MIR141 ITM2A DPF3 BAG1 JMJD7 TMEM42 PLXDC1 WRNIP1 FCGR2A
CELSR1 SLC39A6 MIR106B DNAJC7 ODF4 TRIM17 PRPF40A FBXO16 APOBEC3B PIKFYVE UQCC2 MRGBP CAMSAP3 ZNF710 MTERF1 MIR182 CDK2AP2 PCID2 BUD23 NUCB2 GP9 LIG3 IL17D FOXP2 DLK2
TMEM217 LRRCC1 SNTB1 GALM BIN3 EXO5 PDLIM5 LYRM1 CDKL4 SLC18A1 HMGB3 H2AZ2 DDC VKORC1L1 LPAR5 ENOPH1 VPS9D1 MRTFB MRAS JAKMIP1 SLC22A12 RILPL2 SUMO3 BDP1 ECHS1
ATAT1 LRPPRC SCOC ALG14 LRRC71 SESN2 BBS5 TRIM7 XPO7 SPAST FGF7 ZHX2 HLA-DOA CCDC22 GPR160 RBP1 LZTFL1 SLC25A15 SELENOV ZDHHC4 NAPSA CLCN5 RILP TPI1 ZNF496
DARS2 WNT10A PIGB RNPEPL1 SRL MIR93 EPPIN TEX36 FRA10AC1 UBE3A PRKAR2B CMSS1 OGDHL RFK POLB WIPI2 MIS18BP1 TMPRSS4 SERGEF CD34 ATL1 CAST ELP1 HIPK3 DEPDC7
PHF2 MXRA7 ELP4 NKIRAS1 WNT1 RPL29 RABEP2 HYAL2 SIGLEC5 TESK2 CFAP96 L2HGDH OSGEP NSUN5 L1CAM ZNRF1 TRMT11 MOSMO NUP42 DLG4 UBL3 FAM13A GSAP TMX4 HIGD1C
FUT7 TXNL4A FAM227A PCM1 SEPHS2 ZSWIM7 PADI6 DNAJB5 GINS1 QKI KIAA1549 DLL1 OSBPL2 TIMM23 SNX33 C17orf58 URB2 PAK1IP1 GPR39 MYOZ1 NMRAL1 RUMY1 RCCD1 SHANK3 DHX15
PSMB8 TMEM158 FAM174B C17orf75 ZNF8 KIF15 IDS ALDOC HMGCR ZFP90 MAFF RNF6 ZNF653 ZNF263 DHX29 TM7SF3 RNF207 ANKRD9 NFAM1 GLIS2 ACSL3 GTF2H5 AFAP1L1 CYCS TMED9
CST3 NIT2 HES1 CTSC KCNJ10 ATP4B DNASE1L1 UFSP2 QSOX1 RRN3 ADAM8 DUSP12 HADHA TMEM256 SNX10 UBE3D RCOR3 TEK BMS1 STARD3 NEK11 FBXO6 HORMAD1 UBE2Q1 RDX
TGM5 POU5F2 RAB1A BABAM2 PHF3 OSM RAB28 MUM1 RRS1 RBL2 ZNF707 ACSBG2 PSMG4 PHYH UBAP1 GBE1 BTBD6 GAL3ST2 RYK PPP1R1B CAV2 GTF2H1 TMEM171 MED7 UBE2J2
MKRN2 USH1C IER3IP1 FLT3 HSPA1A JADE2 NSA2 TAF9B CD22 HBZ DUSP16 MIR3960 MRPL42 PITHD1 ASIC4 ADH5 FTCD DDX52 FAM219B PLA2G12B KLC1 NUDT8 RALGAPA1 MIB2 NCOA2
LRRC8A SERPINB9 STARD5 BAP1 PDE7A P2RY6 AHI1 H2AC12 MAGOH BCDIN3D RHOF SNORA31 LSM10 KIFBP BORCS7 NRSN2 RNF168 YWHAZ LAMC3 VPS35L SLC67A1 H3C3 H3C6 ARMC10 DUSP3
SH2B3 ISLR TMEM14C RAB44 RBM19 API5 APEX2 UBTD1 ARF4 SLC6A4 LYPD3 SNCA SCPEP1 GAL3ST4 BCL7C RALY CAMK2N2 CALHM2 HTR4 SLC44A1 ZNF467 TP53I13 SELL CABP2 ANP32A
DTD1 FBXL12 MTRF1 PIGA THOC1 MIF C17orf100 TMEM219 SIN3B AGXT AVPR1B EYA3 LZTS2 BBOF1 PPWD1 GARRE1 LAMA5 CALY IFIT2 MX1 RAPSN GAA BORCS8 ISG15 IFT27
TYRO3 ADGRA2 ZBTB18 IRAK1BP1 KNTC1 SAMD7 C2orf68 RSF1 TRIM5 NKAP WDR89 GABRR3 HS2ST1 TACO1 IL18R1 MRPS18A BLOC1S1 SPAG5 UTP14A TMEM126A SGO1 UNC93B1 SHD CRNKL1 TUBGCP2
RPS6KA4 SNORD53 BRF2 IL2RB BAZ1A ACAD9 CENPE PYGB ENTPD7 GPATCH2 NEMF NRXN2 RESP18 EIF2AK3 SNX30 CCDC25 SNORD71 CEP20 DPEP2 HSD17B10 OR10J1 CCDC107 FGFR3 ASAP3 USP30
RNASEK COL9A2 PA2G4 MSRB1 QRSL1 KLHL9 PCDHGB3 FUT9 ZDHHC19 GET3 YARS2 SMTNL1 ARHGAP12 PHLDB3 PRMT5 TAMM41 ZNF316 PDHA1 C1QC BOP1 ICMT HDAC11 UBE2C HERPUD2 TEX46
SNX14 SRD5A1 PLEKHM3 CACNA2D4 VAMP2 MRPL1 MARF1 PTMS NAGLU MMAA ZNF18 ROBO3 GSTM2 H2AC6 DIABLO RAN TASP1 CRYBG2 ATF3 ASCC2 STAU2 AHCY LRRC8E NFXL1 MIR144
POLG RBMS1 NR2C1 KCNH6 RBM6 LRP12 IDH2 IMPACT MORC2 BUB1 GGTA1P GPBP1 STOML3 HIRA FAM161A CDIN1 PSAP BRINP3 TEFM PLIN2 SLC50A1 CELF1 TLL2 CAPG H3C11
FABP5 YWHAB SPG11 OAS3 EXOC1 MT4 SIGLEC10 CACUL1 CCDC116 GTF3C5 SP7 ZNF521 EDA2R ARHGAP40 RAP2A LCMT2 POLD3 SLC39A5 ADAMTS17 NEB IL1RAP PLEKHB2 SYT14 RNF44 LGI1
AP1B1 ERAP1 RAB20 KMO ERG28 CDA SPIDR BLTP3A COMT TBXAS1 MAPKAPK5 MPV17 CCP110 NUDT16 GEMIN4 CD320 ZNF346 RNASE12 URB1 KANK2 TBC1D9B ZNF93 LMBRD2 TNNT1 TSEN15
VWA5A SIAE TXNDC5 TSTD1 SMPDL3B ELOVL7 SLC22A1 SLC29A3 HMGA1 FASTKD4 SLC31A2 MIR365A DCAF8 RECK ERCC6L2 NCOA7 SRBD1 FRS3 VCL DUSP1 CEP76 TRMT13 ATP5MJ UBE2L6 XCL1
AVIL CLCA1 LRRC73 TSKU SKP2 TTC38 DCUN1D3 NID1 SLC25A17 DONSON LTBP3 GSR DIS3L2 TRIM33 UQCC4 AFG1L CHURC1 SAXO1 QRFP BAAT PECAM1 CENPK RSL24D1 DDX25 NT5C3B
COMMD3 EPHX2 NT5C3A FOXA3 KIFC2 ANKRD2 ZSWIM9 RHD ATXN1 WNT3A GSTM1 SNRPB DNAL1 NUMBL PDE6A PCDHB11 CLEC4D TMEM121B SNORA70 C6orf120 ATP2A2 ACTR10 TRPM5 RAB11A TICAM2
IFRD1 SERINC5 FOCAD CCDC71L DENND6B MLYCD ARIH1 CHRNA10 ITGB1BP1 PSMD9 ITPR3 FGF22 GLRX2 KPTN EEF1A2 BRAP TECPR1 TMT1A IKBIP KLF8 ADAM9 HEY1 MMS22L SLC15A2 ZNF2
MTA3 DVL2 IL15 SNORD69 ERBB3 ARHGEF37 MBD6 KLHDC8B UPK3B PITPNA TRIP6 EMC4 SURF2 BOLA2 PACS2 FAM228A RAG1 PINX1 CFAP119 ERG ERCC6 SLC24A5 PLCG1 DNMT3B ID3
UGT1A5 BRICD5 ZRSR2P1 TAGLN2 RAD21 GARIN1B PHPT1 GPSM2 NR3C2 CCSER2 MRPL22 SLC26A4 SOX15 MEGF8 BORCS5 MRPL44 PRKDC SPMIP9 SMYD1 KDM1A ABCC6 FKBP7 SERPINF1 CEND1 ESS2
GSTO1 PARP9 CIB2 SPRY1 RGCC INSL6 PPP1R2 HBB MOG PAQR9 CAPRIN2 SCP2 ARMH1 VAT1 ZNF43 CPAP PCMT1 GVINP1 CLIP3 BTG3 PPM1K KAT8 GPR3 HOXA3 URM1
RMP64 SIGIRR ATP6AP1L TMED8 WDR27 OR2AG2 BMP8A MAT2B LHX4 AGPAT3 PLA2G15 CTCF MOBP RAB8B MOCOS UBE2Z TAF6L CDC25A GSTT2 CRABP2 WDR20 HPS3 SPTBN1 MRM3 ASTE1
UTRN NOL11 ADAMTS4 PGP CLPTM1 C19orf81 TELO2 SAYSD1 CDKN2AIP SGO2 GLA EEA1 SREK1 NES POLR3GL RPS5 ADCK5 CDPF1 CASP8 PCDHGA1 TJAP1 LAT SOX8 SNORD70 PURG
IL9R ALG9 TM2D2 WNT2 CPZ RNF182 UTP20 SERPING1 SKIC2 STYX MEF2A TMEM79 ADAM5 ISY1 PLEKHO1 CCDC38 ATP5ME LARP4 MRPL55 SPA17 TBC1D12 HOXC4 PSMD7 SRMS ALDH3A2
JPH2 YWHAQ SHC4 TTI2 COPS8 TIMM21 CHCHD7 SNAPC3 ABCC2 SPTY2D1 SLC6A6 CAPN10 LRRN4CL ARHGEF10L TMEM11 TRIM47 ATAD2 DCDC2B FNDC5 SNORA47 SULT2B1 KCTD6 OGFR SEZ6L2 ICE2
TONSL CTSL ARMCX4 DNAJB3P TCEA2 IFI30 ANAPC16 CDC42EP5 CWH43 SMIM12 ZBTB44 ZNF729 ZC3H7A SLC6A12 F2RL2 UTP18 TSR3 RTN4IP1

Set: H3K4me1_G1E-ER4_mm9_3
